neurodevelopmental disorder with midbrain and hindbrain malformations
Xenopus tropicalis, Alliance of Genome Resources disease annotations

A syndromic intellectual disability characterized by mild microcephaly, midbrain-hindbrain malformations, decreased reflexes, impaired fine motor movements, and variable dysmorphic features that has material basis in homozygous mutation in the ARHGEF2 gene on chromosome 1q22.

Identifier: DOID:0080312
Synonyms: ARHGEF2-RELATED CONDITION; NEDMHM
Parent terms: is a autosomal recessive disease; is a syndromic intellectual disability; is a Nervous System Malformations
Evidence codes: IEA electronic annotation

Associated genes (1):
- arhgef2 (Rho/Rac guanine nucleotide exchange factor 2): implicated via orthology, IEA based on ARHGEF2 (Hsa), Arhgef2 (Mmu)
